inner cell mass cell differentiation
Bos taurus, Gene Ontology annotations

The process in which a relatively unspecialized cell acquires specialized features of an inner cell mass cell.

Identifier: GO:0001826
Parent terms: is a cell differentiation; part of blastocyst formation
Aspect: biological process
Evidence codes: IEA electronic annotation

Genes annotated directly (1):
- TFAP2C (transcription factor AP-2 gamma): involved in, IEA
